Organism: Mus musculus (genes given as human orthologs)
Source: Harmonizome
observed phenotypes of transgenic mice collected from mouse phenotyping studies

abnormal perianal sebaceous gland morphology: SCD, TRAF6
  any structural anomaly of the modified holocrine gland that is part of the pilosebaceous unit of a hair located in the area around the anus; each of the specialized large hair follicles that surround and form a network around the anus has a pair of large sebaceous glands that empty into the follicle; perianal glands may function as scent glands (Mammalian Phenotype Ontology, MP_0013381)
pulmonary arteriovenous malformation: MGP
abnormal paranasal sinus morphology: ALDH1A3, ANKH, CFTR, KIF27, NME5, ULK4
  any structural anomaly of the paired air-filled cavities surrounded by the bones of the face that are lined by mucous membranes and are continuous with the nasal cavity (Mammalian Phenotype Ontology, MP_0002240)
unbalanced complete common atrioventricular canal: IFT25
increased pancreatic islet cell carcinoma incidence: HIC1, MEN1
  greater than the expected number of malignant neoplasms arising in the pancreatic islet cells, occurring in a specific population in a given time period (Mammalian Phenotype Ontology, MP_0010348)
scaly ears: FOXP3, KRT10
  ears covered with shedding scales or flakes (Mammalian Phenotype Ontology, MP_0000020)
increased creatine level: STAT6
  increase in the amount of the amino acid that is found in muscle tissue of vertebrates as phosphocreatine and supplies energy for muscle contraction when metabolized (Mammalian Phenotype Ontology, MP_0010061)
absent mandibular coronoid process: CHRD, DLX5, OTX2, PAX9, RSPO2, TBX1
  absence of the thin, flattened, triangular eminence that arises from the upper surface of the mandibular ramus (perpendicular portion) (Mammalian Phenotype Ontology, MP_0004912)
delayed optic fissure closure: GDF11, PAX2, PITX2, RPL24, RPS7
  late onset of the initiation and/or completion of closure of the transient gap in the ventral margin of the developing optic cup; fusion of the optic fissure begins with apposition of the inferior lips of the ventral-most optic cup and continues anteriorly toward its rim and posteriorly along the optic stalk (Mammalian Phenotype Ontology, MP_0012536)
prostate gland inflammation: AIRE, HTR3A, LHCGR, TMPRSS2
heart right ventricle degeneration: RPSA
  replacement of cardiomyocytes in the right ventricle with fibrous tissue and/or fat (Mammalian Phenotype Ontology, MP_0005648)
decreased circulating factor viii level: MGAT4B
  reduced levels of the antihemophilic factor that is part of the factor VIII/von Willebrand factor complex; it is produced in the liver and acts in the intrinsic pathway of blood coagulation; it serves as a cofactor in factor X activation and this action is markedly enhanced by small amounts of thrombin (Mammalian Phenotype Ontology, MP_0012328)
increased cellular sensitivity to methylmethanesulfonate: ATMIN, ATR, CHD2, FANCC, SMC1A
  greater incidence of cell death following exposure to methylmethanesulfonate (Mammalian Phenotype Ontology, MP_0008404)
abnormal effector memory cd4-positive, alpha-beta t cell morphology: DCK, PTPN22, RASGRP1
  any structural anomaly of a CD4-positive, alpha-beta memory T cell with the phenotype CCR7-negative, CD127-positive, CD45RO-positive, and CD25-negative (Mammalian Phenotype Ontology, MP_0010843)
cerebral arteriovenous malformation: ACVRL1, ENG
decreased circulating interleukin-1 level: IL1RN, IRAK4
  reduction in the amount in the blood of a soluble factor produced by monocytes, macrophages and other cells, which activates T-lymphocytes and potentiates their response to mitogens or antigens (Mammalian Phenotype Ontology, MP_0008592)
absent z lines: DMPK, ITPA, SLC8A1
  missing the cross-striation bisecting the I band of striated muscle myofibrils and serving as the anchoring point of actin filaments at either end of the sarcomere (Mammalian Phenotype Ontology, MP_0004092)
decreased thecal cell number: SGPL1, WWOX
  fewer than normal numbers of cells in the sheath of stroma surrounding a secondary ovarian follicle (Mammalian Phenotype Ontology, MP_0009370)
abnormal brain pia mater morphology: COL4A1
  any structural anomaly of the fibrous membrane forming the innermost of the three coverings that surrounds the brain within the cranial cavity that is firmly attached to the glial capsule (Mammalian Phenotype Ontology, MP_0009026)
absent epididymis: AR, EMX2, PAX2, PAX8, WNT9B
  absence of the elongated structure connected to the posterior surface of the testis, consisting of the head, body, and tail, which turns sharply on itself to become the ductus deferens (vas deferens) (Mammalian Phenotype Ontology, MP_0004727)
abnormal pollex morphology: MKS1, SMOC1
  any structural anomaly of the first or primary digit on the radial side of the hand (Mammalian Phenotype Ontology, MP_0010772)
truncated tail bud: CSNK2A1
  shortened tail bud that terminates in a blunt end (instead of a tapered end) (Mammalian Phenotype Ontology, MP_0013180)
abnormal wet-to-dry lung weight ratio: ABCA3, NFIB, SCNN1G
  any deviation from the standard ratio, calculated by dividing the wet lung weight (measured immediately after lung excision) to the oven-dried lung weight, compared to control samples; may be used as an index of extravascular fluid accumulation (pulmonary edema) and/or tissue damage after lung injury (Mammalian Phenotype Ontology, MP_0011162)
coronary-cameral fistula to right ventricle: SMARCA4
  an abnormal communication between the terminus of a coronary artery, bypassing the myocardial capillary bed and entering the right ventricle (Mammalian Phenotype Ontology, MP_0011684)
increased pancreas iron level: SLC40A1
  increase in the amount of iron present in the pancreas tissue (Mammalian Phenotype Ontology, MP_0013302)
double kidney pelvis: LZTS2
decreased lipoprotein lipase activity: ABHD12, LMF1, LPIN1
  reduced ability to catalyze the reaction: triacylglycerol + H2O = diacylglycerol + a carboxylate (Mammalian Phenotype Ontology, MP_0011579)
disorganized retinal ganglion layer: CCND1, DSCAM, LARGE1, NDP, NR2E1
  derangement of the pattern of the innermost nuclear layer of the retina, which contains neurons that project axons through the optic nerve to the brain (Mammalian Phenotype Ontology, MP_0008509)
abnormal cerebellum vermis lobule v morphology: GABRB3
  The culmen lobule (lobules IV/V) is a single structure in humans, but it is divided by the intraculminate fissure in many rodents. In some mouse strains such as SLJ/J, the intraculminate fissure is absent, in some strains such as DBA/2J it is present, and other strains (C57BL/10J and BALB/cJ) exhibit considerable variablility (PMID: 1953602). (Mammalian Phenotype Ontology, MP_0009993)
decreased endometrial gland number: CENPB, ESR1, FZD1, HOXA11, LHCGR, NPC1
  fewer than normal numbers of the simple or branched tubular glands found in the mucus membrane of the uterus (Mammalian Phenotype Ontology, MP_0009096)

Collection: MPO Gene-Phenotype Associations
